# retina homeostasis (GO:0001895)

Organism: Danio rerio
Source: FishEnrichr library GO Biological Process GeneRIF
Set type: genes linked to the term through PubMed papers that mention both

Genes (9):
- entpd1 (ectonucleoside triphosphate diphosphohydrolase 1)
- gja10b (gap junction protein alpha 10 b)
- gja9a (gap junction protein alpha 9a)
- gja9b (gap junction protein alpha 9b)
- nr3c1 (nuclear receptor subfamily 3, group C, member 1 (glucocorticoid receptor))
- panx1a (pannexin 1a)
- ptf1a (pancreas associated transcription factor 1a)
- slc1a2b (solute carrier family 1 member 2b)
- ubr3 (ubiquitin protein ligase E3 component n-recognin 3)
